Organism: Homo sapiens
Source: Human Phenotype Ontology gene annotations

Genes with this phenotype in their diseases (9):
- CLPB (ClpB family mitochondrial disaggregase): 3-methylglutaconic aciduria-neonatal cataract-neurologic involvement-congenital neutropenia syndrome (ORPHA:445038, frequent)
- ATP13A2 (ATPase cation transporting 13A2): Autosomal recessive spastic paraplegia type 78 (ORPHA:513436, very rare)
- GAMT (guanidinoacetate N-methyltransferase): Guanidinoacetate methyltransferase deficiency (ORPHA:382, frequent); guanidinoacetate methyltransferase deficiency (OMIM:612736)
- RARS1 (arginyl-tRNA synthetase 1): RARS-related autosomal recessive hypomyelinating leukodystrophy (ORPHA:438114, frequent)
- PLA2G6 (phospholipase A2 group VI): PLA2G6-related neurodegeneration, adult-onset (ORPHA:199351, frequent)
- MICU1 (mitochondrial calcium uptake 1): Proximal myopathy with extrapyramidal signs (ORPHA:401768, frequent)
- WDR73 (WD repeat domain 73): CAMOS syndrome (ORPHA:83472, very frequent)
- FA2H (fatty acid 2-hydroxylase): Fatty acid hydroxylase-associated neurodegeneration (ORPHA:329308, frequent)
- ZNF592 (zinc finger protein 592): CAMOS syndrome (ORPHA:83472, very frequent)

Phenotype: Progressive extrapyramidal movement disorder
Identifier: HP:0007153
Parent terms: is a Abnormality of extrapyramidal motor function
